Organism: Rattus norvegicus
Source: Rat Genome Database disease ontology annotations
Evidence codes: ISO sequence orthology

Genes annotated directly (1):
- Abcb7 (ATP binding cassette subfamily B member 7): ISO from OMIM; ISO from ClinVar PMID:10196363; ISO PMID:11050011; 2 more | susceptibility, ISO PMID:10196363

Disease: X-linked sideroblastic anemia with ataxia
A sideroblastic anemia that is characterized by decreased production of hemoglobin and ataxia and has material basis in the mutation in the ABCB7 gene.
Identifier: DOID:0050554
Synonyms: ABCB7-RELATED CONDITION; Anemia, sideroblastic, spinocerebellar ataxia; ASAT; Pagon Bird Detter syndrome; SCAX6; sex-linked hypochromic sideroblastic anemia
Parent terms: is a X-linked recessive disease; is a sideroblastic anemia; is a Spinocerebellar Ataxias
